Organism: Homo sapiens
Source: Enrichr library DisGeNET
Set type: genes associated with a disease
Resource: https://www.disgenet.org

Genes (10):
- CHI3L1 (chitinase 3 like 1)
- IFNG (interferon gamma)
- IL17A (interleukin 17A)
- IL1B (interleukin 1 beta)
- IL6 (interleukin 6)
- ISG15 (ISG15 ubiquitin like modifier)
- S100A9 (S100 calcium binding protein A9)
- TLR2 (toll like receptor 2)
- TLR4 (toll like receptor 4)
- TREM1 (triggering receptor expressed on myeloid cells 1)

Set: Fungal keratitis
